male morphology variant
Caenorhabditis elegans, WormBase phenotype annotations

Animals exhibit variations in the outcome of morphogenic processes required for formation or proper placement of sex-specific structures that distinguish the animal as a male in the population, from that observed for control males.

Identifier: WBPhenotype:0001024
Parent terms: is a sexually dimorphic morphology variant; is a organismal phenotype
Child terms with annotated genes: male tail morphology variant (244); spicule morphology variant (34); male pigmentation variant (2); male gonad morphology variant (13); male nervous system morphology variant (109)
Further genes annotated only to more specific terms: 326

Genes whose perturbation gives this phenotype (8):
- polq-1 (DNA polymerase theta): (allele) WB:WBVar00249805
- fem-3 (Sex-determination protein fem-3): (allele) WBPaper00000922
- lin-40 (DIOX_N domain-containing protein;ELM2 domain-containing protein): (allele) WB:WBVar00144610
- sel-10 (F-box/WD repeat-containing protein sel-10): (allele) WBPaper00001133
- dpy-30 (Dosage compensation protein dpy-30): (allele) WB:WBVar00275328
- rtcb-1 (RNA-splicing ligase RtcB homolog): (RNAi) WBPaper00027716
- ceh-10 (Homeobox protein ceh-10): (allele) WB:WBVar00249805
- lin-13 (Zinc finger protein lin-13): (allele) WB:WBVar00089476
